# PMC10243915-uxad037 Suppl Supplementary Table s1a.pdf-220-ONECUT2 ONECUT2

Organism: Homo sapiens
Source: Enrichr library Rummagene transcription factors
Set type: gene sets mined from supplementary tables of open-access papers
Resource: https://rummagene.com/

Genes (31):
- AIDA (axin interactor, dorsalization associated)
- ATP8B4 (ATPase phospholipid transporting 8B4 (putative))
- C2CD4B (C2 calcium dependent domain containing 4B)
- CHCT1 (CHD1 helical C-terminal domain containing 1)
- CYP7B1 (cytochrome P450 family 7 subfamily B member 1)
- EDF1 (endothelial differentiation related factor 1)
- ERAL1 (Era like 12S mitochondrial rRNA chaperone 1)
- FBRS (fibrosin)
- GNAO1 (G protein subunit alpha o1)
- IFNA1 (interferon alpha 1)
- IFNA10 (interferon alpha 10)
- IFNA13 (interferon alpha 13)
- IFNA14 (interferon alpha 14)
- IFNA16 (interferon alpha 16)
- IFNA17 (interferon alpha 17)
- IFNA2 (interferon alpha 2)
- IFNA21 (interferon alpha 21)
- IFNA4 (interferon alpha 4)
- IFNA5 (interferon alpha 5)
- IFNA6 (interferon alpha 6)
- IFNA7 (interferon alpha 7)
- IFNA8 (interferon alpha 8)
- IGSF10 (immunoglobulin superfamily member 10)
- IQSEC3 (IQ motif and Sec7 domain ArfGEF 3)
- MRPL14 (mitochondrial ribosomal protein L14)
- OR4X2 (olfactory receptor family 4 subfamily X member 2)
- RHBDL2 (rhomboid like 2)
- RPL29 (ribosomal protein L29)
- SLC25A16 (solute carrier family 25 member 16)
- SPINK14 (serine peptidase inhibitor Kazal type 14 (putative))
- STIL (STIL centriolar assembly protein)

Study: PMC10243915
